Organism: Homo sapiens
Source: GTRD 20.06
Method: at least one ChIP-seq meta-cluster of the factor in the promoter, -1000 to +100 bp from the transcription start site

Bound genes (2652):
AAAS, AARSD1, ABCA11P, ABCA17P, ABCA2, ABCA3, ABCB1, ABCB8, ABCF1, ABHD12, ABHD17B, ABHD17C, ABL2, ABLIM2, ABR, AC002310.2, AC002310.4, AC004160.1, AC004241.4, AC004803.1, AC004908.2, AC005280.1, AC005288.1, AC005332.1, AC005625.1,
AC005736.2, AC005828.4, AC006504.7, AC007375.3, AC007383.3, AC008438.2, AC008572.1, AC008897.2, AC009269.5, AC009961.1, AC009965.1, AC010335.1, AC010761.2, AC010761.6, AC010997.3, AC011445.2, AC011466.1, AC015849.2, AC015878.2, AC016831.1, AC020910.5, AC022364.1, AC022509.4, AC022916.1, AC023302.1,
AC023389.1, AC024575.1, AC025437.5, AC025766.1, AC026471.1, AC026691.1, AC026803.2, AC034102.3, AC048383.1, AC073342.2, AC073389.1, AC073508.3, AC073896.4, AC079305.1, AC080013.3, AC084082.1, AC084211.1, AC090607.5, AC090826.2, AC092807.2, AC092807.3, AC092811.1, AC093512.1, AC097358.2, AC098934.4,
AC099508.1, AC100791.2, AC100835.1, AC100871.2, AC104187.1, AC104564.4, AC107373.2, AC113398.2, AC116667.1, AC121761.2, AC121764.1, AC124067.1, AC124067.4, AC124276.1, AC127002.2, AC135048.3, AC135178.4, AC135371.1, AC137590.2, AC145207.2, AC245014.3, AC245052.1, AC254633.1, ACAA2, ACAP3,
ACBD3, ACBD4, ACBD5, ACD, ACHE, ACLY, ACOT13, ACP2, ACSS2, ACTL6A, ACTR6, AD000671.3, ADAM15, ADAMTS3, ADAMTS6, ADAMTSL3, ADAP2, ADARB1, ADAT2, ADCYAP1, ADD3, ADK, ADM, ADPGK, ADPGK-AS1,
ADRM1, AF111167.1, AF129408.1, AFAP1L1, AFF1, AFF3, AFG1L, AFG2B, AGBL5, AGBL5-AS1, AGPAT1, AGPAT4, AGTPBP1, AHCYL2, AHI1, AIDA, AIFM2, AIG1, AK2, AKAP1, AKAP1-DT, AKIRIN2, AKT2, AKT3, AL008721.2,
AL020997.2, AL021878.2, AL031432.3, AL049597.2, AL049648.1, AL118558.3, AL132857.1, AL139035.1, AL139120.1, AL139412.1, AL139424.1, AL160291.1, AL161937.1, AL162258.2, AL353708.3, AL355297.3, AL355482.1, AL356488.2, AL358790.1, AL358933.1, AL359915.1, AL360181.4, AL392089.1, AL451042.1, AL451085.1,
AL512625.2, AL592431.1, AL603840.1, AL645939.4, ALAS1, ALCAM, ALDH16A1, ALDH1A2, ALDOA, ALG10B, ALG3, ALG5, ALKBH2, ALKBH3, ALKBH6, ALPL, ALYREF, AMOTL1, AMOTL2, AMZ2, ANAPC11, ANAPC5, ANGEL1, ANK2, ANKRD11,
ANKRD13A, ANKRD13B, ANKRD26, ANKRD35, ANKRD42, ANKRD42-DT, ANKRD53, ANO8, ANP32A, ANP32E, AP000769.2, AP001267.4, AP001437.1, AP1S1, AP3S1, AP3S2, AP4B1, APEH, APIP, APOL2, APPL2, AQR, ARB2A, ARFGAP2, ARHGAP15,
ARHGAP26, ARHGAP5, ARHGEF28, ARHGEF37, ARID4A, ARID4B, ARID5B, ARIH1, ARL13B, ARL5B, ARL6IP1, ARMC12, ARMC2, ARMC5, ARMC6, ARMC8, ARMH3, ART5, ATAT1, ATF1, ATF5, ATF7IP, ATG12, ATN1, ATP2A1,
ATP2A1-AS1, ATP2C1, ATP5F1B, ATP5F1E, ATP5MC3, ATP5MF, ATP5MF-PTCD1, ATP6V0A1, ATP6V1F, ATP6V1G2, ATP6V1G2-DDX39B, ATP8B1-AS1, ATP8B3, AURKA, AURKAIP1, AXDND1, B3GALNT2, B4GALT6, B4GALT7, B4GAT1, B4GAT1-DT, BABAM1, BACH2, BAHCC1, BAIAP2,
BAIAP2-DT, BAK1, BAMBI, BANF1, BAP1, BBS9, BCAT2, BCKDHA, BCL9, BCL9L, BCLAF1, BDKRB2, BDP1, BHLHE40, BHLHE41, BICD1, BMF, BMPR1B, BMS1, BMS1P4, BMS1P4-AGAP5, BNC2-AS1, BNIP1, BOLA1, BORCS7,
BPTF, BRAF, BROX, BSCL2, BSDC1, BSG, BTAF1, BTBD19, BTN2A1, BTRC, C10orf88, C11orf58, C11orf98, C12orf57, C12orf76, C14orf119, C17orf100, C17orf75, C1GALT1C1L, C1orf35, C22orf23, C2CD5, C2orf42, C4orf36, C5orf22,
C6orf89, C9orf85, CABP1, CABP1-DT, CACFD1, CACNA1A, CACNB3, CACTIN, CACUL1, CACYBP, CADM1, CADPS2, CAMK2B, CAMK2D, CAMLG, CAP2, CAPNS1, CAPZA1, CAPZA2, CARD8, CASP9, CASTOR3P, CATSPERE, CATSPERG, CAV1,
CBFB, CBLN3, CBR1, CBX6, CBY1, CCAR2, CCBE1, CCDC107, CCDC134, CCDC14, CCDC159, CCDC174, CCDC192, CCDC57, CCDC61, CCDC69, CCDC7, CCDC77, CCDC88B, CCDC88C, CCDC90B, CCDC91, CCDC97, CCNC, CCND1,
CCNE1, CCT6B, CD2BP2, CD68, CD8A, CDC27, CDC42SE1, CDC5L, CDCA5, CDH1, CDK10, CDK12, CDK13, CDK19, CDK5, CDK5RAP1, CDKL1, CDKL3, CDKL4, CDKN2A, CDKN2AIP, CEACAM19, CEBPA, CEBPA-DT, CEBPG,
CELF2, CELSR3, CENATAC, CENPH, CENPL, CENPS, CENPS-CORT, CENPT, CEP126, CEP170, CEP20, CEP41, CEP44, CEP89, CFAP298, CFAP298-TCP10L, CFAP410, CFAP52, CFAP65, CFAP74, CFB, CFL1, CHAC2, CHCT1, CHD3,
CHIC2, CHMP1A, CHMP2A, CHMP4A, CHMP5, CHN1, CHORDC1, CIAPIN1, CIB2, CIC, CIDEC, CIDECP1, CISD1, CITED2, CIZ1, CKAP2, CKAP2-DT, CKMT2-AS1, CLASP1, CLASP2, CLDN1, CLDN14-AS1, CLDN16, CLDN6, CLHC1,
CLIC1, CLIC4, CLK3, CLN3, CLNS1A, CLPB, CLSPN, CLTC, CLTCL1, CMPK1, CNEP1R1, CNIH3, CNN3, CNOT11, CNOT8, CNPY2, CNPY4, COA6, COA6-AS1, COASY, COCH, COG3, COIL, COMMD1, COMMD6,
COPA, COPS3, COQ5, COQ9, CORO2A, CORO7, CORO7-PAM16, COX10, COX10-DT, COX16, COX20, COX6A1, COX7A2L, CPEB1, CPEB3, CPNE8, CPSF4, CRAT, CRCP, CREB3L2-AS1, CREB3L4, CREBL2, CREM, CRIPT, CROCCP3,
CRPPA-AS1, CRYZ, CSAD, CSK, CSKMT, CSNK1A1, CSNK1E, CSNK1G3, CSRP2, CST9, CSTF1, CSTF2T, CSTPP1, CT62, CTBP2, CTDNEP1, CUL3, CWC25, CYB561A3, CYB5D1, CYGB, CYP26A1, CYP27A1, CYREN, CYTH1,
CYTH3, CZIB, CZIB-DT, DAB1, DALRD3, DARS2, DBNDD2, DBNL, DBT, DCAF15, DCAF4, DCAF7, DCAF8, DCAF8-DT, DCAKD, DCDC2, DCDC2B, DCLRE1B, DCTN1, DCTN4, DCTPP1, DCUN1D4, DDAH1, DDAH2, DDIT4,
DDN, DDR1, DDX11L5, DDX19A, DDX19A-DT, DDX21, DDX41, DDX55, DDX59, DEDD2, DENND1B, DENND3, DEPDC1, DEPDC5, DERL3, DHDH, DHRS3, DHRS7B, DHX8, DIABLO, DIAPH1, DISC1, DISP1, DLC1, DLL1,
DLL3, DMAC2, DMAP1, DMKN, DMTF1, DMTF1-AS1, DNAAF19, DNAAF4, DNAAF4-CCPG1, DNAI1, DNAJB4, DNAJC14, DNAJC2, DNAJC25, DNAJC25-GNG10, DNAJC6, DNM1L, DOC2A, DPEP2, DPF1, DPH6, DPH6-DT, DPM3, DPP3, DPP8,
DPP9, DPY19L3, DPY19L3-DT, DPY30, DPYSL2, DRC4, DRC8, DROSHA, DSE, DSP, DST, DSTYK, DTD2, DTL, DUS2, DUSP18, DUSP6, DUSP7, DVL2, DYNC1I1, DYNLT4, DYRK1A, DYRK1B, DYRK4, DZANK1,
DZIP1L, EBAG9, ECE2, ECH1, ECHDC1, ECI1, EDEM3, EDRF1-DT, EED, EEF1A1, EEF1D, EEF2K, EFCAB10, EFCAB14, EFCAB7, EFNA4, EFNA4-EFNA3, EFNA5, EFTUD2, EID2B, EIF1, EIF1AD, EIF2B1, EIF2D, EIF2S2,
EIF3D, EIF3E, EIF3K, EIF4A1, EIF4A2, EIF4EBP2, EIF4G3, EIF5B, ELF1, ELK4, ELL, ELMO1, ELP3, ELP5, EMD, EMG1, EMG1-1, EML2, EML3, EMP3, EMX2OS, ENC1, ENKUR, ENPP3, ENSG00000004866,
ENSG00000111780, ENSG00000111850, ENSG00000115239, ENSG00000119812, ENSG00000144785, ENSG00000145979, ENSG00000159216, ENSG00000164616, ENSG00000174403, ENSG00000176700, ENSG00000177738, ENSG00000181222, ENSG00000186448, ENSG00000188002, ENSG00000188185, ENSG00000196295, ENSG00000197912, ENSG00000203546, ENSG00000206120, ENSG00000206828, ENSG00000215154, ENSG00000215464, ENSG00000215486, ENSG00000216775, ENSG00000223398,
ENSG00000223478, ENSG00000223508, ENSG00000223725, ENSG00000223768, ENSG00000223799, ENSG00000224358, ENSG00000224407, ENSG00000224579, ENSG00000224616, ENSG00000224968, ENSG00000225046, ENSG00000225975, ENSG00000226419, ENSG00000228015, ENSG00000228175, ENSG00000228265, ENSG00000228274, ENSG00000228288, ENSG00000228327, ENSG00000228350, ENSG00000228506, ENSG00000228801, ENSG00000229582, ENSG00000230021, ENSG00000230823,
ENSG00000230832, ENSG00000230866, ENSG00000231188, ENSG00000231409, ENSG00000232022, ENSG00000232445, ENSG00000232912, ENSG00000233008, ENSG00000233396, ENSG00000233509, ENSG00000233661, ENSG00000233730, ENSG00000234690, ENSG00000235354, ENSG00000235494, ENSG00000236056, ENSG00000236352, ENSG00000236527, ENSG00000239552, ENSG00000239969, ENSG00000240875, ENSG00000241456, ENSG00000242073, ENSG00000242507, ENSG00000243193,
ENSG00000243507, ENSG00000244573, ENSG00000244619, ENSG00000244879, ENSG00000245526, ENSG00000245750, ENSG00000245904, ENSG00000246250, ENSG00000246263, ENSG00000247735, ENSG00000248101, ENSG00000248121, ENSG00000249069, ENSG00000249112, ENSG00000249293, ENSG00000249352, ENSG00000249996, ENSG00000250159, ENSG00000250299, ENSG00000250519, ENSG00000250603, ENSG00000250938, ENSG00000251131, ENSG00000251405, ENSG00000251508,
ENSG00000251537, ENSG00000252139, ENSG00000253172, ENSG00000253603, ENSG00000254553, ENSG00000254842, ENSG00000254929, ENSG00000255104, ENSG00000255121, ENSG00000255234, ENSG00000255432, ENSG00000255508, ENSG00000255517, ENSG00000256164, ENSG00000256206, ENSG00000256377, ENSG00000256825, ENSG00000256843, ENSG00000256861, ENSG00000257681, ENSG00000257725, ENSG00000257800, ENSG00000258017, ENSG00000258101, ENSG00000258325,
ENSG00000258691, ENSG00000259060, ENSG00000259130, ENSG00000259404, ENSG00000259788, ENSG00000259826, ENSG00000259943, ENSG00000260018, ENSG00000260173, ENSG00000260233, ENSG00000260274, ENSG00000260342, ENSG00000260430, ENSG00000260669, ENSG00000260778, ENSG00000261067, ENSG00000261242, ENSG00000261348, ENSG00000261514, ENSG00000261717, ENSG00000261832, ENSG00000262879, ENSG00000263781, ENSG00000263809, ENSG00000263934,
ENSG00000263963, ENSG00000264538, ENSG00000264772, ENSG00000264914, ENSG00000265179, ENSG00000265342, ENSG00000267001, ENSG00000267168, ENSG00000267179, ENSG00000267322, ENSG00000267334, ENSG00000267422, ENSG00000267475, ENSG00000267477, ENSG00000267799, ENSG00000268173, ENSG00000268870, ENSG00000269139, ENSG00000269145, ENSG00000269307, ENSG00000269514, ENSG00000269590, ENSG00000269749, ENSG00000269755, ENSG00000269961,
ENSG00000270136, ENSG00000270177, ENSG00000270876, ENSG00000271040, ENSG00000271119, ENSG00000271361, ENSG00000271616, ENSG00000271853, ENSG00000272086, ENSG00000272195, ENSG00000272205, ENSG00000272438, ENSG00000272523, ENSG00000272645, ENSG00000272647, ENSG00000272888, ENSG00000273046, ENSG00000273654, ENSG00000274259, ENSG00000274430, ENSG00000274760, ENSG00000274934, ENSG00000275198, ENSG00000275406, ENSG00000276100,
ENSG00000276116, ENSG00000276784, ENSG00000276805, ENSG00000276991, ENSG00000277108, ENSG00000277129, ENSG00000277496, ENSG00000277602, ENSG00000277830, ENSG00000277916, ENSG00000278013, ENSG00000278039, ENSG00000278977, ENSG00000278993, ENSG00000279257, ENSG00000279283, ENSG00000279901, ENSG00000280154, ENSG00000280187, ENSG00000280351, ENSG00000280367, ENSG00000280426, ENSG00000280671, ENSG00000280734, ENSG00000280987,
ENSG00000281039, ENSG00000283515, EP400P1, EPB41, EPB41L4B, EPCAM, EPHA2, EPHA3, EPHA4, EPHA5, EPHA5-AS1, EPRS1, EPS8, ERAP2, ERBIN, ERC1, ERCC6L, ERI1, ERLIN2, ERMAP, ERN2, ESR2, ESYT1, ETF1, ETHE1,
ETS2, ETV3, ETV4, EVI5, EWSAT1, EXO1, EXOC4, EXOC7, EXOC8, EXOSC3, EXOSC8, EXTL3, EYA4, FA2H, FAAP24, FABP5P3, FAF1, FAHD1, FAM107B, FAM114A2, FAM117A, FAM120C, FAM157A, FAM167A, FAM169BP,
FAM187A, FAM219A, FAM227A, FAM66B, FAM76A, FANCD2, FANCE, FAT3, FAU, FBL, FBXL12, FBXL19, FBXL19-AS1, FBXL5, FBXL9P, FBXO27, FBXO28, FBXO31, FBXO8, FBXW7, FBXW9, FER1L6-AS1, FGD6, FHL1, FHOD1,
FIBIN, FIBP, FIRRE, FIS1, FKBP8, FLNC-AS1, FLYWCH2, FO393415.3, FOXB1, FPGT, FPGT-TNNI3K, FRA10AC1, FRAS1, FRMPD4, FRS2, FRYL, FSAF1, FSCN1, FSIP1, FTCD, FTSJ3, FUBP1, FUT8, FXYD5, FZD8,
FZR1, G6PC3, GABPB1, GALNT3, GAP43, GAPDH, GAPVD1, GAR1, GAR1-DT, GARNL3, GART, GAS2, GATC, GATD1-DT, GATM, GBA1, GCA, GCC1, GCHFR, GCN1, GCNT2, GCSH, GDF9, GEMIN6, GFM2,
GFRA3, GGA2, GGA3, GGPS1, GGT1, GIHCG, GIN1, GINS3, GIPC2, GLA, GLI1, GLI3, GLIPR1L1, GLMN, GLRX2, GLRX5, GLUD1P3, GLYR1, GMDS-DT, GMPR2, GNA13, GNAI2, GNG12-AS1, GNG3, GNPAT,
GNPDA2, GOLGA4, GORASP2, GOSR1, GPATCH2, GPATCH4, GPBP1, GPBP1L1, GPC6, GPM6A, GPR3, GPR6, GPRC5A, GPRC5B, GPX8, GRAMD1A, GRB2, GREB1L, GREB1L-DT, GRIA2, GRIP1, GRN, GSDMB, GSK3A, GSS,
GSTCD, GTF2H3, GTF3C3, GTPBP2, GTPBP3, GTPBP8, GTSF1, GUCD1, GUF1, GUSBP2, H1-0, H1-2, H2AC11, H2AC20, H2BC11, H2BC21, H2BC5, H4C3, H4C4, H4C5, H4C8, HAGH, HAUS5-DT, HAUS6, HBP1,
HCG25, HCG27, HDAC5, HDGF, HEATR1, HECTD2, HELQ, HEMK1, HES1, HINT2, HIPK1, HIPK1-AS1, HIRA, HLTF, HM13, HMCES, HMG20B, HMGA2, HMGB1, HMGCR, HMGN4, HMOX2, HNRNPA1, HNRNPH2, HNRNPK,
HNRNPL, HNRNPM, HNRNPUL1, HOTAIR, HOXA-AS3, HOXA5, HOXB-AS1, HOXB-AS3, HOXB2, HOXB3, HOXB6, HOXC4, HOXC6, HP1BP3, HRAS, HROB, HS2ST1, HS3ST3A1, HS3ST3B1, HSD11B1L, HSD17B7, HSP90AA1, HSP90B1, HSPA1B, HSPB6,
IBA57, IBA57-DT, IBTK, ICA1L, ICE1, IDH1, IDH3A, IDI1, IER2, IFI6, IFNAR1, IFNGR1, IFT38, IGF2BP3, IGFL4, IGFLR1, IGSF9B, IL10RB, IL17RD, IL4I1, ILF2, IMPA2, ING2, ING2-DT, ING3,
INO80B, INO80B-WBP1, INPP5B, INTS12, INTS14, INTS2, IP6K2, IPPK, IRF2BP2, IRX3, ISL2, IST1, ISY1, ISY1-RAB43, ISYNA1, ITCH, ITFG2-AS1, ITGA3, ITGB2, ITGB3BP, ITPR1, ITPR1-DT, ITPR2, ITSN1, IVD,
IZUMO4, JADE2, JMJD1C, JMJD4, JPX, JTB, JUN, KANK1, KANSL1, KANTR, KAT7, KATNAL2, KBTBD11-OT1, KBTBD2, KBTBD4, KBTBD6, KBTBD6-DT, KBTBD7, KCNB1, KCNIP1, KCNIP2-AS1, KCNK1, KCTD13, KCTD14, KCTD5,
KCTD6, KDM1A, KDM3A, KDM4A, KDM5A, KHDC1, KHNYN, KIAA0513, KIAA0586, KIAA0825, KIAA1191, KIAA1217, KIAA1671, KIF18B, KIF1B, KIF20B, KIF23, KIF23-AS1, KLF6, KLF7, KLHDC10, KLHL12, KLHL20, KLHL24, KLHL32,
KLHL8, KMT2B, KMT2C, KNTC1, KRABD2, KRABD3, KRT18, KRT18P12, KRT19P2, KRT8, KRTCAP2, LAG3, LAMA3, LAMP1, LARS1, LAS1L, LDHB, LEF1-AS1, LEPR, LEPROT, LFNG, LGALS3BP, LGALS8, LGALS8-AS1, LGI4,
LHFPL6, LHX6, LIAT1, LIFR, LIG4, LIMA1, LIN37, LINC-PINT, LINC00240, LINC00662, LINC00667, LINC00705, LINC00910, LINC01010, LINC01011, LINC01012, LINC01275, LINC01409, LINC01431, LINC01547, LINC01562, LINC01703, LINC01730, LINC01775, LINC01778,
LINC01780, LINC01905, LINC02026, LINC02044, LINC02166, LINC02579, LINC02593, LINC02609, LINC02614, LINC02643, LINC02777, LINC02831, LINC02846, LINC02987, LINC03146, LINC03235, LIX1L-AS1, LMBR1, LMBR1L, LMNB1, LMNB1-DT, LMNTD2, LMO1, LNC-LBCS, LNCMB1,
LNPEP, LOC100419318, LOC100996660, LOC101926907, LOC101927344, LOC101927572, LOC101927608, LOC101929566, LOC105371240, LOC105371430, LOC105372295, LOC105372480, LOC105372703, LOC105372725, LOC105373888, LOC105376060, LOC105376892, LOC107986837, LOC124900430, LOC124904039, LOC124904154, LOC124904542, LOC127814295, LOC644909, LOC730668,
LOX, LRATD2, LRFN3, LRP1B, LRP3, LRRC23, LRRC34, LRRC37B, LRRC51, LRRC59, LRRC71, LRRC75B, LRRIQ3, LRSAM1, LSR, LTA4H, LTBP1, LTBP4, LTN1, LY6K, LYRM2, LYST, LZIC, MACF1, MAD2L1,
MAD2L1BP, MAD2L2, MAEA, MAGEF1, MAGIX, MALAT1, MAN2A2, MAN2B2, MAN2C1, MAP1LC3B, MAP2K5, MAP2K7, MAP3K3, MAP3K4, MAP4K1, MAP4K1-AS1, MAP7, MAPK10, MAPK14, MAPK1IP1L, MAPK4, MAPK6, MAPK6-DT, MAPRE2, MAPT,
MARCHF10, MARCHF5, MARCHF7, MARK1, MARK3, MARVELD3, MATR3, MBIP, MBTPS2, MCAT, MCC, MCF2L, MCL1, MCM3, MCM3AP, MCTP2, MDC1, MDH2, MDM2, MDM4, MDP1, ME2, MED11, MED13, MED13L,
MED15, MED18, MED23, MED31, MEIS1, MEPCE, METAP2, METTL15, METTL2A, METTL3, MFAP1, MFAP3, MFAP4, MFF-DT, MFSD11, MFSD2A, MFSD6, MGME1, MIATNB, MICAL3, MICOS10, MICOS10-DT, MICOS13, MIEF1, MINDY1,
MINDY2, MINDY2-DT, MINPP1, MIR1273C, MIR194-1, MIR2117HG, MIR22HG, MIR30A, MIR3661, MIR3666, MIR378A, MIR4458HG, MIR4479, MIR4481, MIR4521, MIR4727, MIR4757, MIR4999, MIR5188, MIR615, MIR629, MIR7845, MIR924HG, MITD1, MKS1,
MLC1, MLF2, MLLT10, MNT, MOB1A, MOB3A, MOK, MOSPD1, MPP2, MPP7, MRGBP, MRM2, MRPL16, MRPL24, MRPL28, MRPL30, MRPL34, MRPL36, MRPL39, MRPL4, MRPL40, MRPL44, MRPL49, MRPL51, MRPS10,
MRPS12, MRPS18C, MRPS2, MRPS30, MRPS35, MRPS7, MSH6, MTCO3P12, MTERF4, MTHFD1, MTHFD1L, MTIF2, MTMR2, MTMR9, MTND5P11, MTR, MTUS1, MTX2, MUC1, MUS81, MVP, MXRA7, MYC, MYCBP2, MYH9,
MYL6, MYL6B-AS1, MYO10, MYO1B, MYOM1, MYOM2, MYPN, MZF1, NAA16, NAA38, NADK2, NAPEPLD, NARS1, NASP, NAT10, NAV2-AS4, NAXE, NBN, NBPF1, NCALD, NCAM1, NCAM1-AS2, NCAPD2, NCOA7, NCOR2,
NCSTN, NDUFA6, NDUFA6-DT, NDUFAF1, NDUFAF3, NDUFS2, NDUFS3, NDUFS4, NECAP2, NECTIN2, NEDD4L, NEDD8, NEDD8-MDP1, NEDD9, NEK2, NEK2-DT, NEK3, NEK7, NEO1, NET1, NFATC4, NFE2L1, NFE2L2, NFIA, NFIL3,
NFKBIL1, NFS1, NFYB, NHSL1, NIBAN1, NIF3L1, NIM1K, NIPAL4, NIPSNAP3A, NKX3-2, NLN, NME1, NME1-NME2, NME5, NMNAT1, NMRAL1, NMRAL2P, NOB1, NOC3L, NOD2, NOL10, NOL9, NOLC1, NOP16, NOP58,
NOPCHAP1, NOSIP, NPHP3, NPHP3-AS1, NPLOC4, NPPB, NPRL3, NQO1, NQO1-DT, NQO2, NR0B2, NR1H3, NR2F1, NRN1, NRP1, NSA2, NSRP1, NSUN6, NTMT1, NTNG2, NUAK1, NUBP1, NUBP2, NUDT1, NUDT16-DT,
NUDT19, NUDT4, NUF2, NUFIP2, NUMA1, NUP153, NUP155, NUP214, NUP43, NUP62, NUTF2, NXN, OASL, OAT, OCEL1, ODAD4, OFD1, OGA, OGFRL1, OGG1, OGT, OR1X5P, OR2I1, OSBP2, OTOG,
OTUD3, OTUD7B, OTULIN, OTULIN-DT, P4HA2, PA2G4, PABPC4, PABPN1, PACS1, PACSIN2, PAFAH1B1, PAFAH1B3, PAM, PANK1, PAPSS2, PARD6A, PARK7, PARN, PARP6, PBX1, PCAT19, PCDH12, PCDHGC3, PCED1B, PCLAF,
PCMTD1, PCNA, PCNX2, PCSK5, PCSK6, PCSK6-AS1, PDCD2L, PDCD6IPP2, PDCD7, PDCL, PDE11A, PDE4B, PDE4D, PDE4DIPP6, PDE8A, PDHX, PDSS2, PDXDC1, PDXDC2P, PDXDC2P-NPIPB14P, PDXK, PDZD7, PECR, PEX11G, PEX12,
PEX13, PEX3, PEX5, PFKM, PFKP, PGAM2, PGAP4, PGGT1B, PGLS, PGLS-DT, PGRMC1, PHACTR3, PHACTR4, PHAF1, PHB2, PHC1, PHF12, PHF23, PHF7, PHLPP1, PHYH, PHYHIP, PIERCE1, PIGF, PIGQ,
PIH1D1, PIK3R1, PIK3R2, PIK3R3, PIKFYVE, PIM1, PIP4K2B, PIPOX, PITPNM1, PKD2L2, PLCD3, PLEC, PLEKHB1, PLEKHG5, PLEKHJ1, PLK3, PLK4, PLOD1, PLS1, PLXDC1, PMF1, PMF1-BGLAP, PNP, POLDIP3, POLG2,
POLH, POLR1B, POLR2F, POLR2M, POLR3B, POLR3C, POLR3K, POM121C, POMP, POP4, POPDC3, POU2F1, PPCDC, PPFIA3, PPHLN1, PPIE, PPIL1, PPIL3, PPIP5K2, PPM1H, PPM1L, PPP1R35, PPP1R37, PPP1R3D, PPP2CA,
PPP2R5C, PPP2R5D, PPP2R5E, PPP4R3A, PPTC7, PRCC, PRDX3, PRELID3A, PRKAB1, PRKAR1A, PRKAR2B, PRKD3, PRKD3-DT, PRKRIP1, PRM3, PROSER3, PRPF31, PRR14, PRRG2, PRRT3-AS1, PRSS23, PSD4, PSEN2, PSMA1, PSMB3,
PSMB7, PSMC1, PSMC2, PSMD8, PSMG1, PSRC1, PSTK, PTCD1, PTCH1, PTER, PTP4A2, PTPA, PTPN12, PTPN13, PTPRB, PTPRG, PTRH2, PTS, PUS10, QPCTL, QRFPR, QRICH1, QTGAL, R3HDM1, R3HDM2,
R3HDM2-DT, RAB10, RAB11B, RAB11B-AS1, RAB11FIP4, RAB1A, RAB30, RAB30-DT, RAB3D, RABGAP1L, RABGAP1L-DT, RABGGTB, RAD51, RAD51C, RAD51D, RAD52, RAD54L, RAD9B, RALGPS1, RALY, RANBP3L, RAP1GAP2, RAP2B, RAP2C, RAPH1,
RARS1, RASGEF1B, RASGRF1, RASSF7, RBBP5, RBBP6, RBBP7, RBBP8, RBBP9, RBM15, RBM22, RBM27, RBM27-POU4F3, RBM8A, RBPJ, RC3H1, RC3H1-DT, RCAN1, RCC1, RDUR, REEP3, RERE, RESF1, RFC4, RFC5,
RFFL, RFTN1, RFX5, RGS14, RGS16, RGS4, RGS5, RHOB, RHOBTB3, RHOC, RILPL2, RIPOR3, RIT1, RLF, RMC1, RMI1, RMND5A, RN7SKP114, RN7SKP244, RN7SL371P, RN7SL789P, RN7SL832P, RNA5SP18, RNA5SP476, RNA5SP78,
RNASE11, RNASEH2C, RNF11, RNF115, RNF13, RNF182, RNF20, RNF5, RNH1, RNPS1, RNU4-2, RNU5A-1, RNU5B-1, RNU5E-6P, RNU5F-1, RNU5F-8P, RNU6-107P, RNU6-406P, RNU6-639P, RNU6-920P, RNU6ATAC34P, RNU7-1, RNVU1-14, RNVU1-15, RNVU1-2,
RNVU1-27, RNVU1-28, RNVU1-3, RNVU1-4, RNVU1-6, RNY3, RNY3P11, RNY4, RO60, ROM1, ROMO1, ROR2, RPL10, RPL10P15, RPL12, RPL13P5, RPL17P29, RPL23AP79, RPL26, RPL27, RPL27A, RPL29, RPL34, RPL34-DT, RPL36,
RPL37, RPL4, RPL5, RPL6, RPLP0P10, RPP40, RPRD2, RPS12, RPS13, RPS14, RPS17, RPS19, RPS20, RPS26, RPS27, RPS27A, RPS6KB1, RPS7, RPS9, RPSA, RPTOR, RRAS, RRM1, RRM2B, RRN3P1,
RSPH3, RSRC2, RSRP1, RTCA, RTN4, RTRAF, RUSC1, RUSC1-AS1, RWDD2B, RXFP4, S100A10, S100A2, S1PR1, SAMD10, SAMD11, SAMD14, SAMD4B, SAP30L, SAP30L-AS1, SAR1A, SAR1B, SARS2, SCAMP3, SCAPER, SCARNA13,
SCARNA16, SCARNA17, SCARNA2, SCAT2, SCD, SCDAL, SCIN, SCNN1A, SCP2, SCYL3, SDAD1, SDC3, SDCCAG8, SDHAF1, SDHAF3, SDHAP3, SEC11A, SEC14L1, SEC22B, SELENOF, SELENON, SELENOS, SELENOT, SEMA3A, SEMA3E,
SENP7, SEPHS2, SEPTIN5, SEPTIN7P13, SEPTIN7P8, SEPTIN7P9, SEPTIN8, SERP1, SERPINE1, SERTAD3, SERTAD3-AS1, SERTAD4, SETD1A, SETD5, SETD6, SF3A2, SF3A3, SFT2D2, SGK1, SGTA, SH3BP1, SH3D19, SH3GLB1, SH3TC2, SH3TC2-DT,
SIAH1, SIL1, SIM1, SIN3B, SIPA1L3, SIRT1, SIRT2, SIX1, SKAP2, SKIC8, SKIL, SLAMF1, SLC10A3, SLC11A2, SLC12A4, SLC16A1, SLC16A6, SLC17A2, SLC1A1, SLC22A11, SLC22A15, SLC22A23, SLC24A1, SLC25A1, SLC25A16,
SLC25A23, SLC25A35, SLC25A4, SLC26A11, SLC30A10, SLC33A1, SLC35A1, SLC35E1, SLC35F1, SLC35F2, SLC35G2, SLC37A3, SLC39A11, SLC39A14, SLC39A3, SLC3A2, SLC44A1, SLC4A1AP, SLC4A2, SLC60A1, SLC60A2, SLC60A2-DT, SLC67A1, SLC6A1, SLC7A2,
SLC7A7, SLF1, SLX9, SMAD1, SMAD4, SMAD7, SMAGP, SMARCB1, SMARCC2, SMARCD2, SMARCE1, SMC3, SMG1P3, SMG5, SMG7, SMG7-AS1, SMG8, SMG9, SMIM12, SMIM2-AS1, SMPD3, SMU1, SNAP47, SNCAIP-AS3, SNHG11,
SNHG12, SNHG20, SNHG26, SNHG29, SNHG3, SNHG32, SNHG33, SNORA14B, SNORA16A, SNORA57, SNORD12C, SNORD13, SNORD45C, SNORD48, SNORD54, SNORD59A, SNRNP25, SNRNP27, SNRNP40, SNRPC, SNRPD2, SNRPD3, SNTB2, SNX11, SNX14,
SNX5, SOCS2, SOCS2-AS1, SOX6, SPATA13, SPATA17, SPATA20, SPATA24, SPATA33, SPEG, SPEN, SPESP1, SPMIP6, SPNS1, SPRED2, SPRTN, SPSB3, SPTAN1, SQLE, SQLE-DT, SQSTM1, SRBD1, SREBF1, SREK1, SRP19,
SRPK2, SRRM2, SRSF1, SRSF10, SRSF2, SRSF7, SRXN1, SS18, SS18L2, SSB, SSBP1, SSU72, SSU72-AS1, ST6GALNAC2, ST7-AS1, ST7L, STAG2, STAG3L3, STARD3NL, STAT1, STAT2, STAT3, STAU1, STC2, STIL,
STK10, STK25, STK40, STMND1, STON2, STRADA, STRN, STT3B, STUB1, STX10, STX12, STX16, STX16-NPEPL1, STX3, STX4, STX8, STYXL1, SUB1, SULT1C2, SUMO1, SUPT7L, SUZ12, SVBP, SVIL, SVOP,
SWT1, SYAP1, SYCP2, SYMPK, SYNCRIP, SYNGR2, SZRD1, TACO1, TACR1, TAF11, TAF13, TAF15, TAF6, TAGAP-AS1, TAPBP, TAS1R1, TASOR, TBC1D15, TBC1D2B, TBC1D32, TBC1D8, TBC1D9, TBCB, TBL3, TBPL1,
TBX18, TBX3, TBX6, TCAIM, TCF25, TCHP, TDP2, TEDC2-AS1, TEFM, TENT2, TEP1, TESK2, TEX14, TFEB, TFIP11, TFIP11-DT, TFPT, TGFA, TGFB1I1, TGFB3, TGOLN2, THADA, THAP1, THAP8, THBS1,
THBS3-AS1, THNSL1, THSD4, TIMM22, TIMM29, TIMM9, TIPE1, TIPIN, TIPRL, TLCD1, TLCD3B, TLCD4, TLE2, TLE3, TLE6, TLK2, TLN2, TM7SF3, TM9SF4, TMA16, TMBIM4, TMBIM6, TMC7, TMCC2, TMCO1,
TMCO6, TMED2, TMED4, TMED7, TMED7-TICAM2, TMEM100, TMEM128, TMEM130, TMEM138, TMEM167B, TMEM169, TMEM170A, TMEM181, TMEM183A, TMEM198B, TMEM200C, TMEM205, TMEM208, TMEM209, TMEM219, TMEM229B, TMEM242, TMEM243, TMEM259, TMEM37,
TMEM39A, TMEM63B, TMEM69, TMEM79, TMEM8B, TMOD1, TMPO, TMT1A, TNFRSF11A, TNFRSF12A, TNFRSF19, TNFSF9, TNIP3, TNKS2, TNKS2-DT, TNPO3, TOM1L2, TOMM20, TOMM22, TOMM7, TOP3B, TOR1A, TOR1AIP1, TOR3A, TP53,
TP53I11, TP53TG5, TPBG, TPI1P2, TPM1, TRAF2, TRAF4, TRAPPC2, TRDMT1, TRIAP1, TRIB1, TRIB3, TRIM24, TRIM26, TRIM29, TRIM41, TRIM44, TRIM46, TRIP4, TRMT1L, TRPM2, TRPV3, TRUB1, TSC22D4, TSEN15,
TSFM, TSHZ3, TSLIG3C, TSPOAP1, TTBK2, TTC14, TTC14-DT, TTC21B, TTC23, TTC38, TTC39A, TTI2, TTLL12, TTPAL, TUBA1B, TUBA1C, TUBD1, TUBGCP6, TUT1, TXLNB, TXLNG, TXNDC5, TXNDC9, TXNRD1, TYSND1,
TYW3, UAP1, UBALD1, UBAP2, UBC, UBE2E1, UBE2H, UBE2N, UBE2Q1, UBE2Z, UBL7, UBL7-DT, UBN1, UBR1, UBXN1, UBXN6, UCHL5, UFC1, UGGT2, ULBP2, ULK3, ULK4, UNC45A, UNC79, UPK2,
UQCC1, UQCC2, UQCC5, UQCRQ, URI1, USP2, USP32, USP47, USP48, USP54, USP7, USPL1, UTP25, UTP3, UTP6, UVRAG, VAMP3, VARS1, VAV3, VEZF1, VEZT, VGLL4, VMP1, VPS29, VPS33A,
VPS35L, VPS36, VPS39, VPS51, VSIR, VTA1, VTRNA1-1, VTRNA1-2, VWA8, VWA8-AS1, WAPL, WAPL-DT, WASL, WASL-DT, WDFY1, WDFY3, WDFY3-AS2, WDPCP, WDR11, WDR11-DT, WDR13, WDR24, WDR25, WDR36, WDR37,
WDR41, WDR45, WDR49, WDR54, WDR62, WDR70, WDR76, WDR81, WDR82, WDR83, WDR83OS, WDR87, WDR91, WEE2-AS1, WFDC21P, WNT5A, WNT5A-AS1, WRAP53, WRNIP1, WTIP, XIST, XPOT, YAF2, YARS2, YBEY,
YBX3, YIF1B, YIPF2, YIPF7, YJU2B, YKT6, Y_RNA, Z82244.2, Z99774.1, ZBED11, ZBED3-AS1, ZBED8L, ZBTB18, ZBTB26, ZBTB4, ZBTB40, ZBTB7C, ZBTB8B, ZBTB9, ZC3H10, ZC3H12C, ZC3H18, ZCCHC17, ZCCHC24, ZCCHC8,
ZCCHC9, ZCWPW1, ZDHHC12, ZEB2, ZER1, ZFAND4, ZFAS1, ZFHX3, ZFP14, ZFP28, ZFP28-DT, ZFP30, ZFP69B, ZFPL1, ZFX-AS1, ZFYVE26, ZFYVE27, ZKSCAN1, ZKSCAN4, ZMPSTE24, ZMYND8, ZNF10, ZNF146, ZNF155, ZNF169,
ZNF17, ZNF180, ZNF181, ZNF207, ZNF212, ZNF217, ZNF221, ZNF223, ZNF224, ZNF225, ZNF225-AS1, ZNF227, ZNF233, ZNF234, ZNF277, ZNF280C, ZNF284, ZNF286A, ZNF286B, ZNF30, ZNF318, ZNF326, ZNF331, ZNF343, ZNF345,
ZNF354B, ZNF365, ZNF382, ZNF383, ZNF384, ZNF394, ZNF440, ZNF441, ZNF443, ZNF444, ZNF45, ZNF461, ZNF484, ZNF503, ZNF503-AS1, ZNF503-AS2, ZNF510, ZNF521, ZNF526, ZNF529, ZNF529-AS1, ZNF540, ZNF544, ZNF565, ZNF566,
ZNF566-AS1, ZNF567, ZNF568, ZNF569, ZNF570, ZNF571, ZNF573, ZNF580, ZNF581, ZNF583, ZNF585A, ZNF585B, ZNF589, ZNF608, ZNF622, ZNF653, ZNF655, ZNF678, ZNF687-AS1, ZNF688, ZNF696, ZNF700, ZNF709, ZNF721, ZNF764,
ZNF768, ZNF777, ZNF780A, ZNF786, ZNF790, ZNF792, ZNF793, ZNF793-AS1, ZNF8, ZNF8-DT, ZNF8-ERVK3-1, ZNF821, ZNF829, ZNF891, ZNF892, ZNFX1, ZNHIT3, ZNRD2, ZRANB3, ZSCAN16-AS1, ZSCAN21, ZSCAN23, ZSCAN25, ZSWIM1, ZUP1,
ZWILCH, ZYG11A

Factor: ZNF778 (zinc finger protein 778)
